neuron degeneration
Mus musculus, Mouse Genome Informatics, Mammalian Phenotype annotations of single-gene genotypes

a retrogressive impairment of function or destruction of the functional cells of the nervous system that receive, conduct, and transmit impulses

Identifier: MP:0003224
Parent terms: is a neurodegeneration; is a abnormal neuron morphology
Child terms with annotated genes: hippocampal neuron degeneration (20); Purkinje cell degeneration (82); motor neuron degeneration (41); vestibular hair cell degeneration (16); cochlear hair cell degeneration (110); retina ganglion cell degeneration (20); amacrine cell degeneration (2); retina photoreceptor degeneration (119)
Further genes annotated only to more specific terms: 349

Genes whose perturbation gives this phenotype (59):
- Csf1r (colony stimulating factor 1 receptor): Csf1r<tm1Ers>/Csf1r<+> PMID:25497733
- Atp6ap1 (ATPase, H+ transporting, lysosomal accessory protein 1): Atp6ap1<tm1Mhzh>/Atp6ap1<tm1Mhzh> PMID:22087256
- Prkn (parkin RBR E3 ubiquitin protein ligase): Prkn<tm1Roo>/Prkn<tm1Roo> PMID:17623040
- Marveld1 (MARVEL (membrane-associating) domain containing 1): Marveld1<tm1.2Liy>/Marveld1<tm1.2Liy> PMID:30250269
- Erbb3 (erb-b2 receptor tyrosine kinase 3): Erbb3<tm1Cbm>/Erbb3<tm1Cbm> PMID:9338783; Erbb3<tm2Cbm>/Erbb3<tm2Cbm> PMID:9338783
- Abcd2 (ATP-binding cassette, sub-family D member 2): Abcd2<tm1Apuj>/Abcd2<tm1Apuj> PMID:16223892
- Ctsd (cathepsin D): Ctsd<m1J>/Ctsd<m1J>
- Dst (dystonin): Dst<Tg4>/Dst<Tg4> PMID:24381311
- cod (cerebellar outflow degeneration): cod/cod
- Kif1a (kinesin family member 1A): Kif1a<tm1Noh>/Kif1a<tm1Noh> PMID:9548721
- Pcdhg: Pcdhg<tm1.1Tman>/Pcdhg<tm1.1Tman> PMID:22884324
- Rnu2-8: Rnu2-8<nmf291>/Rnu2-8<nmf291> PMID:22265417; Rnu2-8<nmf291>/Rnu2-8<+> PMID:22265417
- Slc18a2 (solute carrier family 18 (vesicular monoamine), member 2): Slc18a2<tm2Kmo>/Slc18a2<tm2Kmo> PMID:17652604
- Htt (huntingtin): Htt<tm2Detl>/Htt<tm2Detl> PMID:11152661; Htt<tm1Detl>/Htt<tm1Detl> PMID:11152661; Htt<tm2Detl>/Htt<+> PMID:11152661
- Vegfb (vascular endothelial growth factor B): Vegfb<tm1Ueks>/Vegfb<tm1Ueks> PMID:21248239
- Pex13 (peroxisomal biogenesis factor 13): Pex13<tm1.1Crne>/Pex13<tm1.1Crne> PMID:12897163
- Sorl1 (sortilin-related receptor, LDLR class A repeats-containing): Sorl1<tm1Tew>/Sorl1<tm1Tew> PMID:22986780
- Slc9a1 (solute carrier family 9 (sodium/hydrogen exchanger), member 1): Slc9a1<swe>/Slc9a1<swe> PMID:9335342
- Fig4 (FIG4 phosphoinositide 5-phosphatase): Fig4<plt1>/Fig4<plt1> PMID:17572665; Fig4<plt1>/Fig4<plt1> PMID:21655088
- Sbf2 (SET binding factor 2): Sbf2<Gt(XH212)Byg>/Sbf2<Gt(XH212)Byg> PMID:17855448
- Gpr37 (G protein-coupled receptor 37): Gpr37<tm1.1Ryot>/Gpr37<tm1.1Ryot> PMID:17889953
- Spg11 (SPG11, spatacsin vesicle trafficking associated): Spg11<Gt(EUCE0085f05)Hmgu>/Spg11<Gt(EUCE0085f05)Hmgu> PMID:26284655
- Ndufs4 (NADH:ubiquinone oxidoreductase core subunit S4): Ndufs4<tm1.1Rpa>/Ndufs4<tm1.1Rpa> PMID:20534480
- Pitrm1 (pitrilysin metallepetidase 1): Pitrm1<tm1a(KOMP)Wtsi>/Pitrm1<+> PMID:26697887
- Parl (presenilin associated, rhomboid-like): Parl<tm1.1Bdes>/Parl<tm1.1Bdes> PMID:30578322
- Tubb4a (tubulin, beta 4A class IVA): Tubb4a<em1Avan>/Tubb4a<em1Avan> PMID:32463361; Tubb4a<Jit>/Tubb4a<Jit> PMID:35171680
- Slc33a1 (solute carrier family 33 (acetyl-CoA transporter), member 1): Slc33a1<tm1.1Lpu>/Slc33a1<+> PMID:24828632
- Man2c1 (mannosidase, alpha, class 2C, member 1): Man2c1<tm1.1Tbec>/Man2c1<tm1.1Tbec> PMID:24550399
- Mavs (mitochondrial antiviral signaling protein): Mavs<tm1Aki>/Mavs<tm1Aki> PMID:20140199
- Pitpna (phosphatidylinositol transfer protein, alpha): Pitpna<vb>/Pitpna<vb> PMID:9182797; Pitpna<vb>/Pitpna<vb> PMID:7139332
- Psen1 (presenilin 1): Psen1<tm1Shn>/Psen1<tm1Shn> PMID:9160754
- Hpca (hippocalcin): Hpca<tm1Toho>/Hpca<tm1Toho> PMID:15607944
- Ltn1 (listerin E3 ubiquitin protein ligase 1): Ltn1<lister>/Ltn1<lister> PMID:19196968
- Cp (ceruloplasmin): Cp<tm1Samd>/Cp<tm1Samd> PMID:12151537
- Pla2g6 (phospholipase A2, group VI): Pla2g6<tm1.1Hlw>/Pla2g6<tm1.1Hlw> PMID:30088174
- Pgam5 (phosphoglycerate mutase family member 5): Pgam5<tm1a(EUCOMM)Wtsi>/Pgam5<tm1a(EUCOMM)Wtsi> PMID:25222142
- Park7 (Parkinson disease (autosomal recessive, early onset) 7): Park7<tm1Dsp>/Park7<tm1Dsp> PMID:23019375
- Mpz (myelin protein zero): Mpz<tm1Msch>/Mpz<+> PMID:18326085
- Pycr2 (pyrroline-5-carboxylate reductase family, member 2): Pycr2<tm1.1Brre>/Pycr2<tm1.1Brre> PMID:32330411
- Flt1 (FMS-like tyrosine kinase 1): Flt1<tm1Msh>/Flt1<tm1Msh> PMID:21248239
- Cers1 (ceramide synthase 1): Cers1<fln>/Cers1<fln> PMID:21625621
- Nemf (nuclear export mediator factor): Nemf<tvrm116>/Nemf<tvrm116> PMID:32934225; Nemf<pdft>/Nemf<pdft> PMID:32934225
- Lynx1 (Ly6/neurotoxin 1): Lynx1<tm1Htz>/Lynx1<tm1Htz> PMID:16950157
- Sod2 (superoxide dismutase 2, mitochondrial): Sod2<tm1Cje>/Sod2<tm1Cje> PMID:15721992
- Npas4 (neuronal PAS domain protein 4): Npas4<tm1Ooe>/Npas4<tm1Ooe> PMID:19001414
- Atm (ataxia telangiectasia mutated): Atm<tm1Bal>/Atm<tm1Bal> PMID:9356511
- Lrp8 (low density lipoprotein receptor-related protein 8, apolipoprotein e receptor): Lrp8<tm2.1Her>/Lrp8<tm2.1Her> PMID:17174920; Lrp8<tm5Her>/Lrp8<tm5Her> PMID:17174920
- Stxbp1 (syntaxin binding protein 1): Stxbp1<tm1Sud>/Stxbp1<tm1Sud> PMID:15255974
- Retreg1 (reticulophagy regulator 1): Retreg1<tm1.1Cahb>/Retreg1<tm1.1Cahb> PMID:26040720
- Psap (prosaposin): Psap<tm1Ggb>/Psap<tm1Ggb> PMID:17353235
- Atp7b (ATPase, copper transporting, beta polypeptide): Atp7b<tx-J>/Atp7b<tx-J>
- Esr2 (estrogen receptor 2 (beta)): Esr2<tm1Unc>/Esr2<tm1Unc> PMID:11226319
- Nos2 (nitric oxide synthase 2, inducible): Nos2<tm1Mrl>/Nos2<tm1Mrl> PMID:11379816
- Prnp (prion protein): Prnp<tm2Lnq>/Prnp<tm2Lnq> PMID:19709627; Prnp<tm3Lnq>/Prnp<tm3Lnq> PMID:23959875
- Hfe (homeostatic iron regulator): Hfe<tm2Sly>/Hfe<tm2Sly> PMID:24439478
- Nhlrc1 (NHL repeat containing 1): Nhlrc1<tm1(KOMP)Vlcg>/Nhlrc1<tm1(KOMP)Vlcg> PMID:24452334
- Ubap1 (ubiquitin-associated protein 1): Ubap1<em1Yta>/Ubap1<+> PMID:35962060
- Ubb (ubiquitin B): Ubb<tm1Rrk>/Ubb<tm1Rrk> PMID:18299572
- Cntnap4 (contactin associated protein-like 4): Cntnap4<em1Smoc>/Cntnap4<em1Smoc> PMID:32194851
